# PMC9792765-Table 1.DOCX-0-TFDP1 TFDP1

Organism: Homo sapiens
Source: Enrichr library Rummagene transcription factors
Set type: gene sets mined from supplementary tables of open-access papers
Resource: https://rummagene.com/

Genes (28):
- TGFB1I1 (transforming growth factor beta 1 induced transcript 1)
- TLR3 (toll like receptor 3)
- TMSB4X (thymosin beta 4 X-linked)
- TNFSF13 (TNF superfamily member 13)
- TNFSF15 (TNF superfamily member 15)
- TOP1 (DNA topoisomerase I)
- TP53 (tumor protein p53)
- TP63 (tumor protein p63)
- TPR (translocated promoter region, nuclear basket protein)
- TRIM28 (tripartite motif containing 28)
- TRPM8 (transient receptor potential cation channel subfamily M member 8)
- TXN (thioredoxin)
- TXNIP (thioredoxin interacting protein)
- TYK2 (tyrosine kinase 2)
- UBTD1 (ubiquitin domain containing 1)
- USP1 (ubiquitin specific peptidase 1)
- VEGFA (vascular endothelial growth factor A)
- WNT16 (Wnt family member 16)
- WNT2 (Wnt family member 2)
- WRN (WRN RecQ like helicase)
- WT1 (WT1 transcription factor)
- WWP1 (WW domain containing E3 ubiquitin protein ligase 1)
- XAF1 (XIAP associated factor 1)
- YAP1 (Yes1 associated transcriptional regulator)
- YPEL3 (yippee like 3)
- ZFP36 (ZFP36 zinc finger CCCH-type)
- ZMAT3 (zinc finger matrin-type 3)
- ZNF148 (zinc finger protein 148)

Study: PMC9792765
